Gene set: NCI-H820
Species: Homo sapiens
Database: Harmonizome dataset Klijn et al., Nat. Biotechnol., 2015 Cell Line Gene Mutation Profiles
Description: disease: papillary adenocarci- noma (lung primary) (Cell Line Ontology, CLO_0008119)
Set type: cell line
Association: gene-cell line associations by mutation of gene in cell line
Measurement: single nucleotide polymorphism by microarray

Genes (89):
STAT5A, CATSPERG, PLEKHA5, MAPK7, PIEZO1, PRSS41, BIVM-ERCC5, PIK3C2B, CAMTA2, TBCK, ZFHX4, CEP164, TIAM1, NARF, MAN2A1, NPHP4, TP53, ARSK, NAA35, PELO, H3-5, SORBS1, USP22, ZIC1, ANAPC5,
LARP1, ERMP1, ITFG1, LZTR1, SP4, SPG7, DHRS2, EZR, GPATCH2, ADGRF5, PEX10, MYRF, HEXIM2, VPS36, ICA1L, AACS, CEP250, HERC2, TBCC, ERCC5, YIF1B, KRT13, RND2, NUP210, WDR35,
BAHCC1, CAB39L, RHOC, RAB17, USP24, TAB2, TXNRD3, MAP3K12, UBA6, MYO7A, ADGRE5, MED4, KIF4B, ANKRD11, NFKB2, MON2, URB2, FOSB, CTU2, KMT2C, ABCG2, TMTC2, WWC3, TMEM120A, ZFAND1,
UBA7, SLC25A20, GLB1L2, UTP14A, KCTD3, BTBD8, EIF3A, FNTA, PXN, INTS2, EGFR, NR1H2, TPP2, PTGIR
